Disease: X-linked lissencephaly 2
Species: Saccharomyces cerevisiae S288C
Database: Alliance of Genome Resources disease annotations
Description: A lissencephaly characterized by structural brain anomalies, early-onset intractable seizures, severe psychomotor retardation, and ambiguous genitalia that has material basis in mutation in ARX on chromosome Xp21.3.
Identifier: DOID:0112238
Synonyms: hydranencephaly and abnormal genitalia; hydranencephaly with abnormal genitalia; LISX2; XLAG; XLAG (X-linked lissencephaly with abnormal genitalia) syndrome; X-linked lissencephaly-corpus callosum agenesis-genital anomalies syndrome
Parent terms: is a lissencephaly; is a X-linked monogenic disease; is a Urogenital Abnormalities
Evidence codes: IEA electronic annotation

Associated genes (1):
- YHP1 (Yhp1p): implicated via orthology, IEA based on ARX (Hsa)
